Organism: Homo sapiens
Source: Gene Ontology annotations
Aspect: biological process
Evidence codes: IBA biological aspect of ancestor; IEA electronic annotation; IEP expression pattern; IMP mutant phenotype; ISS sequence or structural similarity; NAS non-traceable author statement; TAS traceable author statement

Genes annotated directly (72):
- ACER1 (alkaline ceramidase 1): involved in, IEP PMID:16477081
- ALDH3A2 (aldehyde dehydrogenase 3 family member A2): involved in, IMP PMID:8528251
- ATP2A2 (ATPase sarcoplasmic/endoplasmic reticulum Ca2+ transporting 2): involved in, TAS PMID:10080178
- ATP2C1 (ATPase secretory pathway Ca2+ transporting 1): involved in, IMP PMID:10615129
- BNC1 (basonuclin zinc finger protein 1): involved in, TAS PMID:1332044
- CALML5 (calmodulin like 5): involved in, TAS PMID:10777582
- CASP14 (caspase 14): involved in, TAS PMID:10203698
- CCN2 (cellular communication network factor 2): involved in, TAS PMID:10809757
- CDSN (corneodesmosin): involved in, TAS PMID:9395522
- CERS3 (ceramide synthase 3): involved in, ISS; IEA
- COL17A1 (collagen type XVII alpha 1 chain): involved in, TAS PMID:9012408
- COL7A1 (collagen type VII alpha 1 chain): involved in, TAS PMID:8170945
- CRABP2 (cellular retinoic acid binding protein 2): involved in, TAS PMID:1654334
- DCT (dopachrome tautomerase): involved in, TAS PMID:8206391
- DSP (desmoplakin): involved in, TAS PMID:9887343
- EDA2R (ectodysplasin A2 receptor): involved in, NAS PMID:11039935
- EDAR (ectodysplasin A receptor): involved in, TAS PMID:12270937; IEA
- EMP1 (epithelial membrane protein 1): involved in, TAS PMID:7499420
- EVPL (envoplakin): involved in, TAS PMID:8707850
- FABP5 (fatty acid binding protein 5): involved in, TAS PMID:1512466
- FGF7 (fibroblast growth factor 7): involved in, TAS PMID:7973639
- FLOT2 (flotillin 2): involved in, TAS PMID:8051082
- FOXN1 (forkhead box N1): involved in, TAS PMID:10767081
- GJB5 (gap junction protein beta 5): involved in, TAS PMID:9843209
- GRHL1 (grainyhead like transcription factor 1): involved in, ISS; IEA
- GRHL3 (grainyhead like transcription factor 3): involved in, ISS
- HLA-DRB1 (major histocompatibility complex, class II, DR beta 1): involved in, TAS PMID:7539673
- HOXB13 (homeobox B13): involved in, TAS PMID:9665387
- KLK5 (kallikrein related peptidase 5): involved in, TAS PMID:10514489
- KLK7 (kallikrein related peptidase 7): involved in, TAS PMID:8034709
- KPLCE (KPRP N-terminal and LCE C-terminal like protein): involved in, NAS PMID:9344646
- KRT14 (keratin 14): involved in, TAS PMID:7525408
- KRT15 (keratin 15): involved in, TAS PMID:2452170
- KRT2 (keratin 2): involved in, TAS PMID:7524919
- KRT31 (keratin 31): involved in, TAS PMID:7578244
- KRT32 (keratin 32): involved in, TAS PMID:7556444
- KRT34 (keratin 34): involved in, TAS PMID:9756910
- KRT5 (keratin 5): involved in, TAS PMID:7520042
- KRT83 (keratin 83): involved in, TAS PMID:9084137
- KRT85 (keratin 85): involved in, TAS PMID:9084137
- KRT9 (keratin 9): involved in, TAS PMID:8647270
- KRTAP5-9 (keratin associated protein 5-9): involved in, TAS PMID:1703541
- KRTDAP (keratinocyte differentiation associated protein): involved in, IBA; IEA
- LAMA3 (laminin subunit alpha 3): involved in, TAS PMID:8586427
- LAMB3 (laminin subunit beta 3): involved in, TAS PMID:7774918
- LAMC2 (laminin subunit gamma 2): involved in, TAS PMID:8012394
- LCE2B (late cornified envelope 2B): involved in, NAS PMID:9344646; IEA
- MANSC4 (MANSC domain containing 4): involved in, IBA
- NTF4 (neurotrophin 4): involved in, ISS PMID:9973328
- PLOD1 (procollagen-lysine,2-oxoglutarate 5-dioxygenase 1): involved in, IMP PMID:8449506
- POU2F3 (POU class 2 homeobox 3): involved in, TAS PMID:10473598; IEA
- PPP3CA (protein phosphatase 3 catalytic subunit alpha): involved in, ISS
- PTHLH (parathyroid hormone like hormone): involved in, TAS PMID:8058749
- RBP2 (retinol binding protein 2): involved in, TAS PMID:1654334
- S100A7 (S100 calcium binding protein A7): involved in, TAS PMID:1940442
- SCEL (sciellin): involved in, TAS PMID:9813070; IBA; IEA; ISS PMID:11112355
- SPINT1 (serine peptidase inhibitor, Kunitz type 1): involved in, IBA
- SPRR1A (small proline rich protein 1A): involved in, TAS PMID:8325635
- SPRR1B (small proline rich protein 1B): involved in, TAS PMID:1627333
- SPRR2B (small proline rich protein 2B): involved in, NAS PMID:8325635
- SPRR2D (small proline rich protein 2D): involved in, NAS PMID:8325635
- SPRR2E (small proline rich protein 2E): involved in, NAS PMID:8325635
- SPRR2F (small proline rich protein 2F): involved in, NAS PMID:8325635
- SPRR2G (small proline rich protein 2G): involved in, NAS PMID:8325635
- SPRR3 (small proline rich protein 3): involved in, NAS PMID:8325635
- STS (steroid sulfatase): involved in, TAS PMID:9252398
- SVEP1 (sushi, von Willebrand factor type A, EGF and pentraxin domain containing 1): involved in, IBA
- TGM5 (transglutaminase 5): involved in, TAS PMID:9452468
- UGCG (UDP-glucose ceramide glucosyltransferase): involved in, TAS PMID:9545298
- WAS (WASP actin nucleation promoting factor): involved in, TAS PMID:8069912
- YBX1 (Y-box binding protein 1): involved in, ISS; IEA
- ZNF750 (zinc finger protein 750): involved in, IMP PMID:22364861; IBA

Genes annotated directly: involved in, IEA (21):
- AGPAT2 (1-acylglycerol-3-phosphate O-acyltransferase 2)
- GRHL2 (grainyhead like transcription factor 2)
- HDAC3 (histone deacetylase 3)
- KLF4 (KLF transcription factor 4)
- LCE1A (late cornified envelope 1A)
- LCE1B (late cornified envelope 1B)
- LCE1C (late cornified envelope 1C)
- LCE1D (late cornified envelope 1D)
- LCE1E (late cornified envelope 1E)
- LCE1F (late cornified envelope 1F)
- LCE2A (late cornified envelope 2A)
- LCE2C (late cornified envelope 2C)
- LCE2D (late cornified envelope 2D)
- LCE3A (late cornified envelope 3A)
- LCE3B (late cornified envelope 3B)
- LCE3C (late cornified envelope 3C)
- LCE3D (late cornified envelope 3D)
- LCE3E (late cornified envelope 3E)
- LCE4A (late cornified envelope 4A)
- LCE5A (late cornified envelope 5A)
- LCE7A (late cornified envelope 7A)

Further genes annotated to more specific terms (145):
ABCA12 ADAM9 AKR1C3 ALOX12 ALOX12B ALOXE3 ALX4 ANKRD24 ANXA1 APCDD1 ASAH1 ATP7A BCL2 BCR CASP3 CDH3 CFAP100 CLDN1 CLDN4 CLIC4 CLRN2 CSTA CTNNB1 CYSRT1 DLL1
DLX3 DSC1 DSG1 ELOVL1 EPHA2 ERCC2 ERCC3 EREG EXPH5 FA2H FGFR2 FLG FLG2 FOXE1 FOXI3 FUZ FZD3 GATA6 GBA1 GLI1 GLI2 GNAS GRXCR1 HDAC1 HDAC2
HES1 HRNR IFT22 IFT27 IL17A IL18 INHBA IVL JAG1 JAG2 KCNQ1 KDF1 KLK14 KRT1 KRT10 KRT16 KRT17 KRT25 KRT27 KRT28 KRT3 KRT4 KRT6A KRT6B KRT6C
KRT7 KRT71 KRT72 KRT73 KRT74 KRT75 KRT76 KRT77 KRT78 KRT79 KRT80 KRT81 KRT82 KRT84 KRT86 KRTAP6-1 KRTAP6-2 KRTAP6-3 LIPK LIPM LIPN LOC112267897 LORICRIN LRTOMT LSR
MAFB MED1 MYO3B MYO6 NFKBIZ NSUN2 OPN3 OVOL1 OVOL2 OVOL3 PAFAH1B1 PDGFA PDZD7 PI3 PIP5K1A PITX2 PLA2G10 PLEC PLS1 REST RHBDF2 SFN SLC39A2 SLC39A7 SLC44A4
SLC4A7 SOD1 SOX9 SPINK5 ST14 STRC TGFB2 TGM1 TGM3 TMEM132E TMEM79 TP63 TPRN TXNIP USH1C USH2A WHRN WNT10A WNT16 WNT5A

GO term: epidermis development
The process whose specific outcome is the progression of the epidermis over time, from its formation to the mature structure. The epidermis is the outer epithelial layer of an animal, it may be a single layer that produces an extracellular material (e.g. the cuticle of arthropods) or a complex stratified squamous epithelium, as in the case of many vertebrate species.
Identifier: GO:0008544
Parent terms: is a tissue development; is a animal gross anatomical part developmental process
Child terms with annotated genes: epidermal cell differentiation (129); epidermis morphogenesis (19); skin epidermis development (63)
